Phenotype: resistance to chemicals: decreased (neonicotinoid insectide)
Species: Saccharomyces cerevisiae S288C
Database: Saccharomyces Genome Database phenotype annotations
Parent terms: is a resistance to chemicals: decreased

Genes whose perturbation gives this phenotype (19):
- AHC1 (Ahc1p): null, systematic mutation set PMID:24262822
- ARP6 (Arp6p): null, systematic mutation set PMID:24262822
- ASF1 (nucleosome assembly factor ASF1): null, systematic mutation set PMID:24262822
- EAF3 (Eaf3p): null, systematic mutation set PMID:24262822
- ELP3 (Elongator subunit ELP3): null, systematic mutation set PMID:24262822
- HTZ1 (histone H2AZ): null, systematic mutation set PMID:24262822
- RTT109 (H3 histone acetyltransferase RTT109): null, systematic mutation set PMID:24262822
- SGF29 (Sgf29p): null, systematic mutation set PMID:24262822
- SGF73 (deubiquitination module subunit SGF73): null, systematic mutation set PMID:24262822
- SPT3 (transcriptional regulator SPT3): null, systematic mutation set PMID:24262822
- SWC3 (Swc3p): null, systematic mutation set PMID:24262822
- SWC5 (Swc5p): null, systematic mutation set PMID:24262822
- SWR1 (chromatin-remodeling protein SWR1): null, systematic mutation set PMID:24262822
- VPS1 (dynamin-like GTPase VPS1): null, systematic mutation set PMID:24262822
- VPS27 (ESCRT-0 subunit protein VPS27): null, systematic mutation set PMID:24262822
- VPS35 (retromer subunit VPS35): null, systematic mutation set PMID:24262822
- VPS4 (AAA family ATPase VPS4): null, systematic mutation set PMID:24262822
- VPS71 (Vps71p): null, systematic mutation set PMID:24262822
- VPS72 (Vps72p): null, systematic mutation set PMID:24262822
